PHTF1 (Homo sapiens): relations recorded in curated interaction databases

PHTF1 interacts with CAPN5 (IntAct/BioGRID) [PMID 28514442, 33961781]; GPR156 (IntAct/BioGRID) [PMID 28514442, 33961781]; H2AC4 (IntAct/BioGRID) [PMID 30021884]; H2AC8 (IntAct/BioGRID) [PMID 30021884]; HNF4A (BIND) [PMID 14988562]; HOXB9 (IntAct/BioGRID) [PMID 20211142]; LYPD3 (IntAct/BioGRID) [PMID 28514442]; ONECUT1 (BIND) [PMID 14988562]; PHTF2 (BioGRID) [PMID 33961781]; TRIM25 (BioGRID) [PMID 29117863].